Organism: Homo sapiens
Source: miEAA, GO Annotations indirect mature

microRNAs (37):
- hsa-miR-1289
- hsa-miR-1305
- hsa-miR-135a-5p
- hsa-miR-135b-5p
- hsa-miR-1470
- hsa-miR-181d-3p
- hsa-miR-1908-5p
- hsa-miR-199a-3p
- hsa-miR-199a-5p
- hsa-miR-3135b
- hsa-miR-3158-5p
- hsa-miR-3162-3p
- hsa-miR-3179
- hsa-miR-3198
- hsa-miR-3202
- hsa-miR-335-5p
- hsa-miR-3620-3p
- hsa-miR-3663-3p
- hsa-miR-4294
- hsa-miR-4309
- hsa-miR-431-5p
- hsa-miR-4469
- hsa-miR-4667-3p
- hsa-miR-4740-3p
- hsa-miR-4747-5p
- hsa-miR-4780
- hsa-miR-4790-3p
- hsa-miR-485-5p
- hsa-miR-5196-5p
- hsa-miR-558
- hsa-miR-627-3p
- hsa-miR-6722-5p
- hsa-miR-6784-3p
- hsa-miR-6862-3p
- hsa-miR-6865-3p
- hsa-miR-6869-5p
- hsa-miR-924

microRNA set: phosphatidylcholine-sterol O-acyltransferase activator activity (GO:0060228)
